Temporomandibular Joint Osteoarthritis
Homo sapiens, Harmonizome dataset DisGeNET Gene-Disease Associations

Link: https://www.disgenet.org/browser/0/1/0/C4552513
Set type: disease
Association: gene-disease associations curated from genetic association studies
Measurement: genetic association by data aggregation from genome-wide association and other genetic association studies

Genes (30):
CCL20, TNFSF11, TGFB1, CCL2, CCR5, HES5, CHST11, LEP, VEGFA, DNMT3B, CD68, IL17A, GDF5, IL1B, ESRRG, NPAS2, IL6, MMP1, SSRP1, HIF1A, PER2, DMP1, ESR1, TNF, RUNX2,
BMP2, MAPK3, SETD2, SMAD3, IL22
